ribosomal protein import into nucleus
Mus musculus, Gene Ontology annotations

The directed movement of a ribosomal protein from the cytoplasm into the nucleus, across the nuclear membrane. At least some ribosomal proteins, including rpl12, uses the importin 11 pathway as a major route into the nucleus.

Identifier: GO:0006610
Synonyms: ribosomal protein import into cell nucleus; ribosomal protein transport from cytoplasm to nucleus; ribosomal protein-nucleus import
Parent terms: is a protein import into nucleus
Aspect: biological process
Evidence codes: IDA direct assay; IEA electronic annotation; ISO sequence orthology

Genes annotated directly (3):
- Ipo11 (importin 11): acts upstream of or within, IDA (has input Rpl11) PMID:11809816
- Ipo5 (importin 5): involved in, IEA; ISO
- Kpnb1 (karyopherin subunit beta 1): acts upstream of or within, IDA PMID:11809816 | involved in, IEA; ISO
